GO term: cell motility
Species: Dictyostelium discoideum
Database: Gene Ontology annotations
Description: Any process involved in the controlled self-propelled movement of a cell that results in translocation of the cell from one place to another.
Identifier: GO:0048870
Synonyms: cell locomotion; movement of a cell
Parent terms: is a cellular process
Child terms with annotated genes: cell migration (41); cytoplasmic actin-based contraction involved in cell motility (1); cell motility in response to potassium ion (1); cell motility in response to calcium ion (1)
Aspect: biological process
Evidence codes: IBA biological aspect of ancestor; IDA direct assay; IEA electronic annotation; IEP expression pattern; IGI genetic interaction; IMP mutant phenotype

Genes annotated directly (85):
- aarA (hypothetical protein): acts upstream of or within, IGI with amiB PMID:18164290
- abcG22 (ABC transporter G family protein): acts upstream of or within, IGI with amiB PMID:18164290
- abiA (component of SCAR regulatory complex): acts upstream of or within, IMP PMID:28889942 | involved in, IBA
- abpA (actin binding protein A): acts upstream of or within, IGI with abpC PMID:8937986
- abpC (actin binding protein): acts upstream of or within, IGI with abpA PMID:8937986
- abpE-1 (actin binding protein E): acts upstream of or within, IMP PMID:16449327
- abpE-2 (actin binding protein E): acts upstream of or within, IMP PMID:16449327
- alrA (aldehyde reductase): acts upstream of or within, IMP PMID:14551196
- amiB (hypothetical protein): acts upstream of or within, IGI with mhcA PMID:15259052; IMP PMID:15259052
- cbpA (calcium-binding protein): acts upstream of or within, IMP PMID:10896781
- cf45-1 (component of the counting factor complex): acts upstream of or within, IMP PMID:12912898 | involved in, IBA; IEA
- cf50-1 (component of the counting factor complex): acts upstream of or within, IMP PMID:12117815 | involved in, IBA; IEA
- cf50-2 (component of the counting factor complex): acts upstream of or within, IMP PMID:12117815 | involved in, IBA; IEA
- cofA (hypothetical protein): acts upstream of or within, IMP PMID:8636212
- corA (WD-40 repeat-containing protein): acts upstream of or within, IMP PMID:8380174
- ctnA (component of the counting factor complex): acts upstream of or within, IDA PMID:12070154
- DDB_G0271430 (hypothetical protein): acts upstream of or within, IGI with amiB PMID:18164290
- DDB_G0271806 (RapGAP/RanGAP domain-containing protein): acts upstream of or within, IMP (part of sorocarp development) PMID:19284976
- DDB_G0272486 (Arf guanyl-nucleotide exchange factor): acts upstream of or within, IMP PMID:23915312
- DDB_G0272999 (polycystin-2-like protein): acts upstream of or within, IMP PMID:26487898
- DDB_G0273139 (hypothetical protein): acts upstream of or within, IEP PMID:30975700
- DDB_G0273451 (AAA+ ATPase, core domain-containing protein): acts upstream of or within, IGI with amiB PMID:18164290
- DDB_G0273573 (AAA+ ATPase, core domain-containing protein): acts upstream of or within, IGI with amiB PMID:18164290
- DDB_G0273611 (hypothetical protein): acts upstream of or within, IEP PMID:30975700
- DDB_G0275383 (transmembrane protein): acts upstream of or within, IGI with amiB PMID:18164290
- DDB_G0276439 (glycoside hydrolase family 25 protein): involved in, IBA; IEA
- DDB_G0277769 (hypothetical protein): acts upstream of or within, IGI with amiB PMID:18164290
- DDB_G0277777 (hypothetical protein): acts upstream of or within, IMP PMID:35186938
- DDB_G0279443 (hypothetical protein): acts upstream of or within, IMP PMID:25546705
- DDB_G0279649 (Arf GTPase activating protein): acts upstream of or within, IMP PMID:23264736
- DDB_G0280835 (hypothetical protein): acts upstream of or within, IGI with amiB PMID:18164290
- DDB_G0283087 (carboxylesterase, type B family protein): acts upstream of or within, IGI with amiB PMID:18164290
- DDB_G0283855 (hypothetical protein): acts upstream of or within, IMP (part of response to starvation) PMID:25380752
- DDB_G0284807 (EGF-like domain-containing protein): acts upstream of or within, IGI with amiB PMID:18164290
- DDB_G0285967 (C2 tensin-type domain-containing protein): acts upstream of or within, IMP PMID:25247494
- DDB_G0288977 (IQGAP-related protein): acts upstream of or within, IMP PMID:39789437
- dhkI-1 (HisK family protein kinase): acts upstream of or within, IGI with amiB PMID:18164290
- docA (DOCK family protein): acts upstream of or within, IGI with docD PMID:19037099
- docD (DOCK family protein): acts upstream of or within, IMP PMID:19037099
- dokA (histidine kinase): acts upstream of or within, IGI with amiB PMID:18164290
- elmoA (engulfment and cell motility ELM family protein): acts upstream of or within, IMP PMID:18854143
- forH (actin binding protein): acts upstream of or within, IMP PMID:15908944
- frmA (FERM domain-containing protein): acts upstream of or within, IMP PMID:18349074
- gefB (Ras guanine nucleotide exchange factor): acts upstream of or within, IMP PMID:12211111
- H2Av3 (histone H2A domain-containing protein): acts upstream of or within, IGI with amiB PMID:18164290
- hemG (protoporphyrinogen oxidase): acts upstream of or within, IGI with amiB PMID:18164290
- hspc300 (component of SCAR regulatory complex): acts upstream of or within, IMP PMID:19228419; IMP PMID:28889942 | involved in, IBA
- krsB (MST subfamily kinase): acts upstream of or within, IMP PMID:22847424
- mhcA (myosin II heavy chain): involved in, IGI with amiB PMID:15259052; IMP PMID:15259052; IEA
- mpl1 (leucine-rich repeat-containing protein): acts upstream of or within, IMP PMID:18408056
- mybN (hypothetical protein): acts upstream of or within, IGI with amiB PMID:18164290
- myoA (class I myosin): acts upstream of or within, IMP PMID:8382977 | involved in, IEA
- myoB (class I myosin): involved in, IMP PMID:8609164
- myoC (class I myosin): acts upstream of or within, IGI with myoB PMID:8522584
- myoF (class I myosin): involved in, IMP PMID:12953059
- napA (component of SCAR regulatory complex): acts upstream of or within, IMP PMID:16581519; IMP PMID:28889942
- nhe1 (Na-H exchanger): acts upstream of or within, IMP (part of asexual reproduction; part of response to electrical stimulus) PMID:40462516
- nsfA (N-ethylmaleimide-sensitive fusion protein): acts upstream of or within, IMP PMID:12183371; IMP PMID:17606987
- pakA (PAKA subfamily protein kinase): acts upstream of or within, IMP PMID:12952073
- paxB (hypothetical protein): acts upstream of or within, IMP PMID:19065153; IMP PMID:19213599
- phg2 (ARK family protein kinase): acts upstream of or within, IMP PMID:15194808
- pikA (phosphatidylinositol-4,5-diphosphate 3-kinase): acts upstream of or within, IGI with pikB PMID:17462897; IGI with pikC PMID:17462897; IGI with pikG PMID:17462897; IGI with pikF PMID:17462897; 1 more | involved in, IEA
- pikB (phosphatidylinositol-4,5-diphosphate 3-kinase): acts upstream of or within, IGI with pikA PMID:17462897; IGI with pikC PMID:17462897; IGI with pikG PMID:17462897; IGI with pikF PMID:17462897; 1 more | involved in, IEA
- pikC (phosphatidylinositol-4,5-diphosphate 3-kinase): acts upstream of or within, IGI with pikA PMID:17462897; IGI with pikB PMID:17462897; IGI with pikG PMID:17462897; IGI with pikF PMID:17462897; 1 more | involved in, IEA
- pikF (phosphatidylinositol 3-kinase): acts upstream of or within, IGI with pikA PMID:17462897; IGI with pikB PMID:17462897; IGI with pikC PMID:17462897; IGI with pikG PMID:17462897; 1 more
- pikG (phosphatidylinositol 3-kinase): acts upstream of or within, IGI with pikA PMID:17462897; IGI with pikB PMID:17462897; IGI with pikC PMID:17462897; IGI with pikF PMID:17462897; 1 more
- pirA (component of SCAR regulatory complex): acts upstream of or within, IMP PMID:16581519; IMP PMID:28889942
- pks30 (beta-ketoacyl synthase family protein): acts upstream of or within, IGI with amiB PMID:18164290
- pldB (phospholipase D1): acts upstream of or within, IGI with amiB PMID:18164290; IMP PMID:18164290
- proA (profilin I): acts upstream of or within, IMP PMID:7954798
- proB (profilin II): acts upstream of or within, IMP PMID:7954798
- psrA (protein phosphatase 2A regulatory subunit): involved in, IMP PMID:26424797
- pten (3-phosphatidylinositol 3-phosphatase): acts upstream of or within, IGI with pikA PMID:17462897; IGI with pikB PMID:17462897; IGI with pikC PMID:17462897; IGI with pikG PMID:17462897; 2 more
- rab21 (Rab GTPase): involved in, IDA (part of UBERON:0000027) PMID:39147977
- racG (Rho GTPase): acts upstream of or within, IMP PMID:16950926
- rasC (Ras GTPase): acts upstream of or within, IMP PMID:15878331
- rasS (Ras GTPase): acts upstream of or within, IMP PMID:10652263; IMP PMID:16822579
- rgaA (IQGAP-related protein): acts upstream of or within, IMP PMID:9739079
- sec1 (Sec1-like family protein): acts upstream of or within, IMP PMID:17684569; IMP PMID:17998288; IMP PMID:20807800
- sglA (S1P lyase): acts upstream of or within, IMP PMID:15476260
- talB (hypothetical protein): acts upstream of or within, IMP PMID:15141168
- tgrB1 (IPT/TIG domain-containing protein): acts upstream of or within, IGI with amiB PMID:18164290
- ublcp1-1 (ubiquitin-like domain-containing CTD phosphatase 1): acts upstream of or within, IGI with amiB PMID:18164290
- ublcp1-2 (ubiquitin-like domain-containing CTD phosphatase 1): acts upstream of or within, IGI with amiB PMID:18164290
- zizB (DOCK family protein): acts upstream of or within, IMP PMID:22366457

Further genes annotated to more specific terms (31):
ampA, ate1, carmil, corB, DDB_G0267588, DDB_G0276791, DDB_G0278629, DDB_G0281669, DDB_G0281803, DDB_G0282263, DDB_G0283441, DDB_G0284337, DDB_G0285081, DDB_G0286003, DDB_G0286681, DDB_G0291263, DDB_G0293920, DG1112, dwwA, forA, gacW, gmfA, iplA, limA, limB,
mlcE, pikH, racC, racE, scrA, torA
